GO term: negative regulation of programmed cell death
Species: Xenopus laevis
Database: Gene Ontology annotations
Description: Any process that stops, prevents, or reduces the frequency, rate or extent of programmed cell death, cell death resulting from activation of endogenous cellular processes.
Identifier: GO:0043069
Synonyms: down regulation of programmed cell death; down-regulation of programmed cell death; downregulation of programmed cell death
Parent terms: is a regulation of programmed cell death; is a negative regulation of cellular process
Regulates: negatively regulates programmed cell death
Child terms with annotated genes: negative regulation of apoptotic process (82); negative regulation of ferroptosis (2)
Aspect: biological process
Evidence codes: IEA electronic annotation

Genes annotated directly (3):
- dnaja3.L (DnaJ heat shock protein family (Hsp40) member A3 L homeolog): acts upstream of or within, IEA
- dnaja3.S (DnaJ heat shock protein family (Hsp40) member A3 S homeolog): acts upstream of or within, IEA
- atg5.L (autophagy related 5 L homeolog): acts upstream of or within, IEA

Further genes annotated to more specific terms (84):
mdm2.L pim3.L ddx3x.S naa38.S syvn1.S plk1.S birc7.S gclc.L phip.S stat3.2.L xiap.L pim1.L erbb4.S vstm2l.S hgf.L xbp1.L birc5l.S pim3.S hyou1.S naa38.L birc5l.L syvn1.L tfap2b.L rela.L angpt1.L
axl.L kif14.L phip.L foxo1.L tmbim6.S foxb1.S birc5.L bcl2l1.S clcf1.L wfs1.L triap1.S gclc.S ndnf.L mdm4.S crlf1.L cops5.S ptk2b.S crlf1.S lamtor5.S hgf.S mtdh.L angpt1.S slc35f6.L api5.S fth1.S
klhl20.L chd8.S birc2.L naip.2.L birc7.L stat3.L ciapin1.L chd8.L erbb4.L axl.S kif14l.L hes4.S vstm2l.L akt1.S gdnf.L pim1.S mdm2.S hes4.L api5.L hyou1.L pik3r1.S mtdh.S aifm2.S slc35f6.S birc6.S
birc6.L aurkb.S mapk7.L hax1.L birc2.S faim.L triap1.L rhbdd1.L aurkb.L
